# anuria

Organism: Rattus norvegicus
Source: Rat Genome Database disease ontology annotations
Evidence codes: ISO sequence orthology

Absence of urine formation. It is usually associated with complete bilateral ureteral (URETER) obstruction, complete lower urinary tract obstruction, or unilateral ureteral obstruction when a solitary kidney is present.

Genes annotated directly (4):
- Agt (angiotensinogen): ISO from CTD PMID:8527259
- Plau (plasminogen activator, urokinase): ISO from CTD PMID:8225663
- Prkab1 (protein kinase AMP-activated non-catalytic subunit beta 1): treatment, ISO PMID:27782167
- Alb (albumin): ISO from CTD PMID:6734075

Further genes annotated to more specific terms (2):
- Il1rn (interleukin 1 receptor antagonist)
- Bnc2 (basonuclin zinc finger protein 2)

Identifier: DOID:2983
Synonyms: anurias; suppression of urinary secretion
Parent terms: is a kidney disease; is a Urination Disorders
Child terms with annotated genes: Congenital Lower Urinary Tract Obstruction (1); Oligoanuria (1)
